Organism: Homo sapiens
Source: Harmonizome dataset GO Biological Process Annotations 2025
Set type: biological process
Association: gene-biological process associations from curated gene annotations
Measurement: association by literature curation

Genes (8):
PLK3 CTSA SNCA ATP13A2 GFAP EEF1A2 SNRNP70 EEF1A1

Set: regulation of chaperone-mediated autophagy
Link: http://amigo.geneontology.org/amigo/term/GO:1904714
